Organism: Mus musculus
Source: miEAA, MNDR mature

microRNAs (6):
- mmu-miR-101c
- mmu-miR-101b-3p
- mmu-miR-101b-5p
- mmu-miR-101a-5p
- mmu-miR-378a-3p
- mmu-miR-101a-3p

microRNA set: triple-receptor negative breast cancer
